Gene set: tRNA transcription
Species: Homo sapiens
Database: Harmonizome dataset GO Biological Process Annotations 2025
Description: The synthesis of transfer RNA (tRNA) from a DNA template. (Gene Ontology, GO_0009304)
Link: http://amigo.geneontology.org/amigo/term/GO:0009304
Set type: biological process
Association: gene-biological process associations from curated gene annotations
Measurement: association by literature curation

Genes (12):
GTF3C1, POLR3D, POLR3A, POLR2E, POLR2L, POLR2F, GTF3C3, BRF1, GTF3C2, GTF3C5, GTF3C6, GTF3C4
